Polydactyly
Homo sapiens, Harmonizome dataset DISEASES Text-mining Gene-Disease Association Evidence Scores 2025

Set type: disease
Association: gene-disease associations from automated text-mining of biomedical literature
Measurement: association by text-mining

Genes (804):
LMBR1, GLI3, BBS1, SHH, BBS2, ZP2, BBS4, BBS10, BBS7, DYNC2H1, EVC2, BBS5, TMEM67, BBS9, BBS12, IFT88, CEP290, IFT80, MKS1, ARL13B, CC2D2A, RPGRIP1L, OFD1, IFT172, TMEM216,
TTC21B, WDR19, WDR35, IFT140, GLI1, CPLANE1, KIAA0586, NPHP1, EVC, KIF7, GLI2, IFT27, HOXD13, PTCH1, KIF3A, IFT52, TCTN3, BBIP1, IFT122, TCTN2, IFT43, AHI1, SMO, DYNC2LI1, B9D1,
ZNF141, SDCCAG8, TTC8, WDPCP, C2CD3, TMEM231, B9D2, CEP164, IHH, IQCE, TCTN1, IFT74, NEK1, ALX4, NPHP4, NPHP3, ALMS1, IFT20, TULP3, HAND2, INVS, RAB8A, CEP120, IFT81, SCLT1,
SUFU, CCP110, IFT57, LZTFL1, KIAA0825, SSTR3, INTU, TMEM107, HOXD12, RAB3IP, FGF8, IFT54, TMEM237, CNTLN, HYLS1, RPGRIP1, IQCB1, BMP4, NEK8, GPR161, BHLHA9, PKD2, STKLD1, SOX9, INPP5E,
RPGR, IFT46, HOXD11, CEP41, DHCR7, PKHD1, CEP83, KIF3B, PIK3R2, RNF32, MCHR1, CCDC28B, PKD1, HOXA13, KIF17, PITX1, NEK9, FUZ, RAB23, IFT22, FGF4, SALL1, MSX2, MSX1, ARL3,
PCNT, AKT3, TRIM32, CPLANE2, TMEM138, CEP19, ADCY3, FBF1, TBX5, ARL13A, RHO, PDE6D, TBC1D32, IFT38, GREM1, CSPP1, PAX6, MIPOL1, TTBK2, OTX2, ARL6, ZIC2, CEP97, ARMC9, CCND2,
SIX3, TXNDC15, CEP89, FGF10, BMP7, GDF5, DDX59, EFCAB7, KIF24, NIN, MEGF8, TBX3, EPHA4, PTCH2, TNC, GREM2, CHD7, FGF17, TULP1, CTCF, COL2A1, IRX6, CDON, ALX3, KIAA0753,
NKX2-2, ANKS6, PORCN, FGF9, TWIST1, IRX3, ZIC3, FGF18, WNT6, FGF3, CBY1, RAB11A, FGF20, MC4R, TMEM17, FGF16, FGFR3, CTNNB1, NOM1, NIPBL, FGF22, TOGARAM1, FGF5, RUNX2, VANGL2,
MTOR, FGF6, FAM149B1, DLX5, PAX9, KIFAP3, FGFR2, EHD1, HTR6, CEP104, PIK3CA, ACAN, TBX4, FGF7, PAX3, WNT7A, DHH, EFNB1, CROCC, HESX1, SMAD9, FGFR1, DYNLT1, SPATA7, OCRL,
FOXA2, PCM1, TGFB1, DVL1, BMP2, USH2A, RABL2A, ZSWIM6, SALL4, RAB28, ETV5, LCA5, PRPH2, PKD1L1, PITX2, HOXD10, GAPDH, ETV4, PIBF1, GLIS2, MOSMO, EYS, RPE65, SIX6, CEP131,
GAS1, DYNLL1, NKX3-2, LEPR, DISP1, DLX6, MKKS, PRRX1, ABCA4, CEP170, TMEM218, GGA2, CEP63, FOXJ1, RAB34, ODF2, CDK20, FRAS1, NOG, AKT1, ESX1, CETN2, PAX1, TRIM8, LHX3,
CFAP410, POMC, LHX4, TBX1, PAX2, DACH1, CNGB1, IRX5, PRKACB, MNX1, TBX2, GDF6, RABIF, GPC3, TRIP11, NPY2R, RABL2B, BMPR1B, TUB, NDE1, IRX1, CEP135, ZNF423, DNAH11, HOXD9,
TBX6, LRRC45, NKX6-1, SASS6, EMX2, EN2, PRKACA, NKX6-2, WNT5A, EBP, PRKACG, INS, WDR62, SOX2, PDGFRA, MYO7A, GLB1, FBN2, PRRX2, BOC, GSK3B, ARF4, RTTN, DNAH5, ACTB,
RDH12, SOX5, BMPR1A, RASA1, DNAI1, ALDH1A2, CDKN1C, SMOC1, ISL1, DYNLL2, CYS1, WNT1, GPC4, SHOX, GPC5, RAD21, SP7, SMC3, DVL2, IGF1, GPC6, LEP, HIVEP3, MAF, WNT10B,
EN1, HDAC6, FAM161A, GATA4, ANKMY2, CEP350, ROM1, STX3, SCAPER, PTEN, EP300, POC1A, DYNC1H1, PIK3CG, FBN1, CRX, TSC2, OLIG2, PDE6B, H3-3B, PRKD1, H3C13, H3-5, TUBA1A, H3-4,
HNF1B, TTLL6, GRK1, LMX1B, UNC119B, H3C12, FREM1, WNT9B, FBN3, WNT3A, PRPF31, FLNA, POC1B, PIK3CD, SMC1A, HNRNPU, DYNLT3, RFX1, PIK3CB, CEP152, TTLL10, PTF1A, DYNLRB1, BBOX1, TP63,
RAB36, TAAR1, SHOX2, VPS13B, VSX2, SOX3, CETN3, GATA6, DKK1, RIMS4, XPNPEP3, TFAP2A, FREM2, PAX7, CREBBP, CHRD, EXOC5, GNAS, FMN1, SIX1, EXOC4, PROKR2, IGF2, PROP1, ALB,
WNT4, IRF6, NSD1, MCIDAS, HHIP, FBXW4, FBLN1, SEPTIN2, MYC, UNC119, DEPDC5, KATNB1, AXIN2, LHX2, MMP13, TGIF1, NODAL, TRAPPC6A, CCDC40, LEF1, CDHR1, TWIST2, ZIC1, EPHA7, MDFIC,
SIM1, TP53, HOXA11, FGF2, SOX6, DYNC1I2, GUCY2D, FGF13, NPRL3, SRY, PAFAH1B1, KIF19, JAG1, SH2B1, DAW1, AGRP, ANOS1, CEP162, CBY3, KIF3C, MAP3K20, SERPINE2, PCSK1, VANGL1, ZBTB18,
PTHLH, PLK4, RFX2, GJA1, MYCN, FOXG1, CNTRL, FLNB, RAB6A, NEDD9, CHIA, FOXC1, NDNF, CTU2, PRH2, TBL1X, CEP250, KIF2A, AIPL1, CEP78, RFX3, FOXF1, SPRY4, COL9A1, EOMES,
KISS1R, GNAT2, LRP5, USH1C, MED12, ANKUB1, NINL, TTLL3, KMT2D, USP9X, FTO, SNAP29, CEP128, DPCD, EXOC6, CACNA1E, FSHB, DUSP6, POU3F4, ASAP1, DZANK1, CNGA3, VAX1, ARRB2, PTPN11,
HYDIN, INPP5B, MICAL3, HOXB8, LRP6, CCDC14, ADAMTS5, SIX2, SMAD6, FAT4, KIF27, COL10A1, ACVR1, DYNC1I1, ZFPM2, RAI1, NEK2, SCARF2, EHMT1, ANKRD11, DNAI2, PCARE, DLX2, WNT9A, TTLL5,
COL1A1, DZIP1L, SAG, ESYT2, MAGEL2, DYNLRB2, TCOF1, RNF157, RABEP1, CETN1, LHX1, GATA1, RBM33, GLIS1, WHRN, HOXA2, CFC1, TRPV4, BGLAP, GNRH1, PTH, DNAH8, LBR, TRAPPC2, ADCY6,
HHAT, DPH2, HOXA10, DVL3, MAPKBP1, GBX2, EXT1, RHOA, MYOD1, RNF216, ARRB1, KIF21A, FMR1, TMEM80, PKD2L1, COL1A2, PXDN, AFP, ETV2, GP1BB, DAND5, RAB17, OSR2, TUBD1, DACT1,
ETS1, BMP5, MGRN1, ZBTB16, CEP192, SPAG6, PIK3C3, ATXN10, FANCB, TSEN54, NSDHL, EPHB3, SOS1, NPY5R, KAT6B, DCTN1, AXIN1, TOPORS, RP1L1, HOXA9, STK36, DPH1, SLC26A2, UBE3B, NR2E3,
EYA1, NEK11, NPY, KIF14, PXDNL, RARG, PLEK2, CUX1, RARB, WNT3, DLL1, KCTD17, MAP2K1, CDH23, FEZF1, CFAP53, PLEK, WT1, CDKN3, TUBB3, ADAMTS20, LEFTY2, NDN, BTRC, RP9,
NDEL1, POC5, LGALS4, ANKRD6, LMBRD2, PCDH15, POU5F1, PHGDH, NR0B1, ARL6IP1, DYRK2, SLCO6A1, ASPM, HOXB6, CUL3, NEK4, MYH14, HDAC9, NR5A1, NSMF, NF1, ADCY8, TXLNB, PEX6, GOLGA2,
MAPK3, TRAPPC3, KCTD13, EGF, STIL, GPR22, SAP18, NANOG, BARX1, CCDC39, AVPR2, L1CAM, GPR63, HAND1, EFTUD2, CALM3, HNF4A, ARR3, MEF2C, DSPP, ZBTB11, KLLN, HS2ST1, CALML6, POLR1D,
CELSR2, SEC63, TLX1, LRP2, VPS25, CYP26B1, FBXW11, DYNC1LI2, RCC1, CCNQ, CHSY1, PRICKLE2, EFNB2, MYO5A, MAK, TGFB3, TRNP1, CALML4, LDB1, WAPL, RFX4, CALML3, ACVR2B, CALML5, PRICKLE1,
CCNO, ZPR1, MECP2, LBX1, SPRY2, SST, ASCL1, SHOC2, TUBE1, DBX2, TMEM11, TBX18, ARHGAP6, PAPPA, MBD5, NKX2-5, CRELD1, TUBB2B, EMX1, DRC4, DISC1, KCNJ2, PRKCSH, SETD5, EXOC3,
CDK5RAP2, SMAD4, CNGA1, MOK, NOTCH1, RILPL1, PPP2R5D, ZNF335, TRPS1, SNURF, GREB1L, DCDC2, RIMS1, GOLPH3, BICD2, MSMO1, WDR73, FAM234B, SLCO2A1, EPHA1, EPS15L1, AKT2, CEP55, LZTR1, STRA6,
FOXC2, CEP57, CDH17, ZNF699, CNGB3, SYNE2, SNRPN, FRA10AC1, GOLGB1, ZNF629, ADGRV1, ZNF501, ZNF44, ZNF763, ZNF436, AURKA, CCND1, KIFC3, TSEN34, HCCS, SOX10, DZIP1, HPRT1, CFTR, TNPO1,
DNAJB11, ZNF569, MID1, TRARG1
